GOBP_SUBSTRATE_LOCALIZATION_TO_AUTOPHAGOSOME
Mus musculus, MSigDB 2026.2.Mm, GO biological process

substrate localization to autophagosome

Exact source: GO:0061753

Members (9):
Bnip3, Gabarapl1, Irgq, Retreg1, Retreg2, Retreg3, Smurf1, Stbd1, Tom1
